Organism: Homo sapiens
Source: Harmonizome dataset COMPARTMENTS Text-mining Protein Localization Evidence Scores
Set type: cellular component
Association: protein-cellular component associations from automated text-mining of biomedical literature
Measurement: association by text-mining

Genes (142):
- SLC25A17 (solute carrier family 25 member 17)
- PEX14 (peroxisomal biogenesis factor 14)
- ABCD1 (ATP binding cassette subfamily D member 1)
- PEX16 (peroxisomal biogenesis factor 16)
- PEX3 (peroxisomal biogenesis factor 3)
- PEX19 (peroxisomal biogenesis factor 19)
- ABCD3 (ATP binding cassette subfamily D member 3)
- ABCD2 (ATP binding cassette subfamily D member 2)
- PEX1 (peroxisomal biogenesis factor 1)
- CAT (catalase)
- PEX5 (peroxisomal biogenesis factor 5)
- PEX6 (peroxisomal biogenesis factor 6)
- PEX13 (peroxisomal biogenesis factor 13)
- PEX26 (peroxisomal biogenesis factor 26)
- PEX2 (peroxisomal biogenesis factor 2)
- GNPAT (glyceronephosphate O-acyltransferase)
- PEX10 (peroxisomal biogenesis factor 10)
- PEX12 (peroxisomal biogenesis factor 12)
- PEX11B (peroxisomal biogenesis factor 11 beta)
- PEX7 (peroxisomal biogenesis factor 7)
- TYSND1 (trypsin like peroxisomal matrix peptidase 1)
- PGAM5 (PGAM family member 5, mitochondrial serine/threonine protein phosphatase)
- MOCS2 (molybdenum cofactor synthesis 2)
- LONP2 (lon peptidase 2, peroxisomal)
- HAO1 (hydroxyacid oxidase 1)
- HAO2 (hydroxyacid oxidase 2)
- DAO (D-amino acid oxidase)
- MPV17L (MPV17 mitochondrial inner membrane protein like)
- PXMP4 (peroxisomal membrane protein 4)
- PEX5L (peroxisomal biogenesis factor 5 like)
- SCP2 (sterol carrier protein 2)
- UBE2H (ubiquitin conjugating enzyme E2 H)
- ELOVL1 (ELOVL fatty acid elongase 1)
- UBE2D2 (ubiquitin conjugating enzyme E2 D2)
- ACOX1 (acyl-CoA oxidase 1)
- AGXT (alanine--glyoxylate aminotransferase)
- PRDX5 (peroxiredoxin 5)
- ABCD4 (ATP binding cassette subfamily D member 4)
- BAAT (bile acid-CoA:amino acid N-acyltransferase)
- ZFAND6 (zinc finger AN1-type containing 6)
- SLC27A2 (solute carrier family 27 member 2)
- MFF (mitochondrial fission factor)
- MDH2 (malate dehydrogenase 2)
- MDH1 (malate dehydrogenase 1)
- DNM1L (dynamin 1L)
- ACBD5 (acyl-CoA binding domain containing 5)
- MRPL2 (mitochondrial ribosomal protein L2)
- DDO (D-aspartate oxidase)
- PER3 (period circadian regulator 3)
- ACAA1 (acetyl-CoA acyltransferase 1)
- FRRS1L (ferric chelate reductase 1 like)
- MPV17 (mitochondrial inner membrane protein MPV17)
- A4GALT (alpha 1,4-galactosyltransferase (P1PK blood group))
- SEC16B (SEC16 homolog B, endoplasmic reticulum export factor)
- TTC4 (tetratricopeptide repeat domain 4)
- PAOX (polyamine oxidase)
- DET1 (DET1 partner of COP1 E3 ubiquitin ligase)
- DECR1 (2,4-dienoyl-CoA reductase 1)
- CCDC62 (coiled-coil domain containing 62)
- NADK (NAD kinase)
- ACOT12 (acyl-CoA thioesterase 12)
- ACAA2 (acetyl-CoA acyltransferase 2)
- ALDH3A2 (aldehyde dehydrogenase 3 family member A2)
- AGPS (alkylglycerone phosphate synthase)
- SRP54 (signal recognition particle 54)
- HACL1 (2-hydroxyacyl-CoA lyase 1)
- DNAJC7 (DnaJ heat shock protein family (Hsp40) member C7)
- RBKS (ribokinase)
- KLK15 (kallikrein related peptidase 15)
- SLC38A4 (solute carrier family 38 member 4)
- IDH2 (isocitrate dehydrogenase (NADP(+)) 2)
- PPARA (peroxisome proliferator activated receptor alpha)
- ALLC (allantoicase)
- PGD (phosphogluconate dehydrogenase)
- TNNT3 (troponin T3, fast skeletal type)
- CRAT (carnitine O-acetyltransferase)
- CYB5A (cytochrome b5 type A)
- GPX3 (glutathione peroxidase 3)
- ULK1 (unc-51 like autophagy activating kinase 1)
- HSD17B4 (hydroxysteroid 17-beta dehydrogenase 4)
- RIDA (reactive intermediate imine deaminase A)
- SOD2 (superoxide dismutase 2)
- DNM1 (dynamin 1)
- SEC16A (SEC16 homolog A, endoplasmic reticulum export factor)
- ECHS1 (enoyl-CoA hydratase, short chain 1)
- SZRD1 (SUZ RNA binding domain containing 1)
- DHFR (dihydrofolate reductase)
- PHYH (phytanoyl-CoA 2-hydroxylase)
- MBOAT2 (membrane bound glycerophospholipid O-acyltransferase 2)
- SRA1 (steroid receptor RNA activator 1)
- TMEM245 (transmembrane protein 245)
- ACOX2 (acyl-CoA oxidase 2)
- KCNIP4 (potassium voltage-gated channel interacting protein 4)
- GPLD1 (glycosylphosphatidylinositol specific phospholipase D1)
- SLC27A4 (solute carrier family 27 member 4)
- RAB18 (RAB18, member RAS oncogene family)
- GPX1 (glutathione peroxidase 1)
- ACOX3 (acyl-CoA oxidase 3, pristanoyl)
- G6PD (glucose-6-phosphate dehydrogenase)
- SLC6A1 (solute carrier family 6 member 1)
- SRI (sorcin)
- GSR (glutathione-disulfide reductase)
- FIS1 (fission, mitochondrial 1)
- DNAH8 (dynein axonemal heavy chain 8)
- HHAT (hedgehog acyltransferase)
- MGST1 (microsomal glutathione S-transferase 1)
- STIP1 (stress induced phosphoprotein 1)
- UBE2S (ubiquitin conjugating enzyme E2 S)
- GET4 (guided entry of tail-anchored proteins factor 4)
- MVK (mevalonate kinase)
- PC (pyruvate carboxylase)
- GDA (guanine deaminase)
- HSPA8 (heat shock protein family A (Hsp70) member 8)
- HADHB (hydroxyacyl-CoA dehydrogenase trifunctional multienzyme complex subunit beta)
- EHHADH (enoyl-CoA hydratase and 3-hydroxyacyl CoA dehydrogenase)
- GCNT2 (glucosaminyl (N-acetyl) transferase 2 (I blood group))
- GPX2 (glutathione peroxidase 2)
- CUL4A (cullin 4A)
- SEC61A1 (SEC61 translocon subunit alpha 1)
- SSH1 (slingshot protein phosphatase 1)
- TALDO1 (transaldolase 1)
- HADH (hydroxyacyl-CoA dehydrogenase)
- USP9X (ubiquitin specific peptidase 9 X-linked)
- LDHAL6A (lactate dehydrogenase A like 6A)
- SLC16A1 (solute carrier family 16 member 1)
- NBR1 (NBR1 autophagy cargo receptor)
- ADH5 (alcohol dehydrogenase 5 (class III), chi polypeptide)
- KLRB1 (killer cell lectin like receptor B1)
- SDHB (succinate dehydrogenase complex iron sulfur subunit B)
- RPL3 (ribosomal protein L3)
- SLC16A7 (solute carrier family 16 member 7)
- GAPDH (glyceraldehyde-3-phosphate dehydrogenase)
- MGAT4C (MGAT4 family member C)
- GSTA3 (glutathione S-transferase alpha 3)
- GSTA2 (glutathione S-transferase alpha 2)
- GSTA4 (glutathione S-transferase alpha 4)
- GSTA1 (glutathione S-transferase alpha 1)
- MGAM (maltase-glucoamylase)
- TXNDC9 (thioredoxin domain containing 9)
- HSPA4 (heat shock protein family A (Hsp70) member 4)
- CS (citrate synthase)
- PLA2G1B (phospholipase A2 group IB)

Gene list: microbody part
Any constituent part of a microbody, a cytoplasmic organelle, spherical or oval in shape, that is bounded by a single membrane and contains oxidative enzymes, especially those utilizing hydrogen peroxide (H2O2). (Gene Ontology, GO_0044438)
